Relations of Homo sapiens B3GAT2 in curated interaction databases, through Pathway Commons

B3GAT2 interacts with ABHD12 (BioGRID) [PMID 33961781]; ARSG (BioGRID) [PMID 33961781]; ASIC1 (BioGRID) [PMID 33961781]; ATP13A3 (BioGRID) [PMID 33961781]; CACNA2D2 (BioGRID) [PMID 33961781]; CLSTN3 (BioGRID) [PMID 33961781]; DNAJC11 (BioGRID) [PMID 33961781]; FAM20B (BioGRID) [PMID 33961781]; FHL2 (BioGRID) [PMID 33961781]; FRAS1 (BioGRID) [PMID 33961781]; HSPA5 (BioGRID) [PMID 33961781]; ITGA7 (BioGRID) [PMID 33961781]; LRP6 (BioGRID) [PMID 33961781]; NLGN2 (BioGRID) [PMID 33961781]; RMND1 (BioGRID) [PMID 33961781]; SELENON (BioGRID) [PMID 33961781]; SEPTIN9 (IntAct/BioGRID) [PMID 30021884]; TMEM59 (BioGRID) [PMID 33961781].